positive regulation of presynapse assembly (GO:1905608)
Homo sapiens, miEAA, GO Annotations mature

microRNAs (1):
- hsa-miR-431-5p
